Gene set: Promyelocytic Leukemia
Species: Homo sapiens
Database: Harmonizome dataset DisGeNET Gene-Disease Associations
Link: https://www.disgenet.org/browser/0/1/0/C2745900
Set type: disease
Association: gene-disease associations curated from genetic association studies
Measurement: genetic association by data aggregation from genome-wide association and other genetic association studies

Genes (240):
ABCC1, ABCC11, ABCC8, ACTB, AGTR2, AIRE, AKT1, ALOX5, ANXA1, ANXA3, ANXA8, ANXA8L1, APRT, AR, ARID3A, ASB2, ATP6AP2, ATRX, BCAR1, BCL2, BCL6, BCR, BIK, BLM, BMP2,
BRCA1, BRD4, CAMP, CASP3, CASP8, CBLL2, CCNB1, CCR7, CD34, CD38, CD47, CD52, CD84, CDC25C, CDK1, CDKN1A, CDKN1B, CDKN2A, CDKN2D, CEACAM3, CEACAM5, CEACAM7, CEBPB, CNTNAP1, CRLF3,
CSF3, CTSG, CXCL8, CXCR4, CYP26A1, DAXX, DISC1, DNMT1, DTNA, E2F1, EFNA4, EGF, EHMT2, ELANE, ELAVL1, EOMES, ERBB4, F3, F9, FANCB, FASLG, FEN1, FLT3, FOS, FOXO1,
GABPA, GATA2, GDNF, GFRA1, GHR, GLB1, GORASP1, GPR180, GPSM3, GSTK1, HDAC1, HDAC9, HES1, HMGN1, HMGN2, HOXA9, HOXD3, HPRT1, HTR3A, IFNG, IGFBP3, IKBKG, IL10, IL15, IL17A,
IL18, IL18R1, IL1A, IL1B, IL23A, IL4, IL7R, IRF8, IRF9, JAG1, KIT, KLF15, KLF6, KLK4, KLRB1, KLRD1, KMT2A, LGALS1, LMNB1, MAPK14, MAPK8, MARCKSL1, MATN1, MCM2, MDM4,
MECOM, MEIS1, MFAP1, MLLT1, MPO, MRE11, MSH3, MUL1, MYC, MZF1, NCOA3, NCOR2, NFE2L2, NFIL3, NME1, NPM1, ODC1, OVCA2, PADI4, PAX5, PBX1, PCLAF, PDLIM7, PFAS, PGR,
PHGDH, PIK3CA, PIK3CB, PIK3CD, PIK3CG, PIM2, PIR, PIWIL2, PLAT, PLSCR1, PMAIP1, PML, POLD1, PPIG, PPM1D, PRAM1, PRDX5, PRKN, PSG2, PSG5, PSG8, PTEN, PTF1A, PTPA, RAB40B,
RAB8A, RAD21, RARA, REG1A, RELA, RERE, RGCC, RMDN1, RMDN2, RMDN3, RNF112, RNF4, RNPEP, RUNX1, RUNX1T1, S100A8, SDHD, SENP3, SET, SFRP1, SGSM3, SH3BP4, SLC1A2, SLCO6A1, SOD1,
SP100, SRA1, SRGN, ST13, STAT5B, SUMO1, SUMO2, SUMO3, SUZ12, SYBU, SYT1, TCHP, TERT, TET2, TGFA, THBS1, TNF, TNFSF13B, TP53, TRAP, TRIM16, TSHR, TXNIP, TXNRD1, UBD,
VDR, VEGFA, VIM, WLS, WNK1, WNT5A, XAB2, XBP1, XPO1, XRCC1, ZBTB16, ZBTB32, ZFP36, ZMYM2, ZNF451
